Organism: Bos taurus
Source: Gene Ontology annotations
Aspect: cellular component
Evidence codes: IEA electronic annotation

Genes annotated directly (2):
- ATP6V1E1 (ATPase H+ transporting V1 subunit E1): part of, IEA
- ATP6V1E2 (ATPase H+ transporting V1 subunit E2): part of, IEA

Further genes annotated to more specific terms (12):
ATP6V1A, ATP6V1B1, ATP6V1B2, ATP6V1C1, ATP6V1C2, ATP6V1D, ATP6V1F, ATP6V1G1, ATP6V1G2, ATP6V1G3, ATP6V1H, G3MZB6

GO term: proton-transporting two-sector ATPase complex, catalytic domain
A protein complex that forms part of a proton-transporting two-sector ATPase complex and catalyzes ATP hydrolysis or synthesis. The catalytic domain (F1, V1, or A1) comprises a hexameric catalytic core and a central stalk, and is peripherally associated with the membrane when the two-sector ATPase is assembled.
Identifier: GO:0033178
Parent terms: is a membrane protein complex; part of proton-transporting two-sector ATPase complex
Child terms with annotated genes: proton-transporting V-type ATPase, V1 domain (14)
